Organism: Homo sapiens
Source: Harmonizome dataset HMDB Metabolites of Enzymes
Set type: metabolite
Association: protein-metabolite associations by manual literature curation
Measurement: association by literature curation

Genes (34):
MTTP MOGAT3 CPT1A CD36 APOA1 PNLIP MGLL PNPLA4 APOB CPT2 P4HB APOA5 SLC27A1 APOC3 LIPA LIPF CETP LPL MOGAT1 PLB1 APOA4 MOGAT2 DGAT2 DGAT1 LIPG
PNPLA3 APOE PNLIPRP2 CES1 CPT1B LIPE PNLIPRP1 LIPC CEL

Gene set: TG(14:0/20:4(8Z,11Z,14Z,17Z)/20:3n6)
Link: http://www.hmdb.ca/metabolites/HMDB42829
